Phenotype: musculature system
Organism: Danio rerio
Source: ZFIN single-gene phenotypes, by affected structure or process
Aspect: zebrafish anatomy
Further genes annotated only to more specific terms: 765
Anatomical system consisting of the cardiac, skeletal and smooth muscles.
Identifier: ZFA:0000548
Parent terms: is a anatomical system
Child terms with annotated genes: fin musculature (12); cephalic musculature (61); trunk musculature (282); enteric musculature (1); muscle (731)

Genes whose perturbation gives this phenotype (19):
- med29 (mediator complex subunit 29): (quality) med29<hi428Tg> ZDB-PUB-060503-2
- myo18b (myosin XVIIIB): (decreased amount) myo18b<pc26/pc26> (TU) ZDB-PUB-170121-6
- tmprss4a (transmembrane serine protease 4a): (disorganized) WT + MO1-tmprss4a ZDB-PUB-110613-35
- unm_t30213: (decreased amount) unm_t30213<t30213> (TU) ZDB-PUB-060606-1
- unm_t30214: (decreased amount) unm_t30214<t30214> (TU) ZDB-PUB-060606-1
- unm_t30276: (structure) unm_t30276<t30276> (TU) ZDB-PUB-060606-1
- unm_t30277: (structure) unm_t30277<t30277> (TU) ZDB-PUB-060606-1
- unm_t30293: (structure) unm_t30293<t30293> (TU) ZDB-PUB-060606-1
- unm_t30488: (structure) unm_t30488<t30488> (TU) ZDB-PUB-060606-1
- unm_t30524: (structure) unm_t30524<t30524> (TU) ZDB-PUB-060606-1
- unm_t30525: (structure) unm_t30525<t30525> (TU) ZDB-PUB-060606-1
- unm_t30526: (structure) unm_t30526<t30526> (TU) ZDB-PUB-060606-1
- unm_t30527: (structure) unm_t30527<t30527> (TU) ZDB-PUB-060606-1
- unm_t30528: (structure) unm_t30528<t30528> (TU) ZDB-PUB-060606-1
- unm_t30529: (fused with musculature system) unm_t30529<t30529> (TU) ZDB-PUB-060606-1
- unm_t30661: (structure) unm_t30661<t30661> (TU) ZDB-PUB-060606-1
- unm_t30662: (fused with musculature system) unm_t30662<t30662> (TU) ZDB-PUB-060606-1
- unm_t30696: (decreased amount) unm_t30696<t30696> (TU) ZDB-PUB-060606-1
- unm_t30721: (decreased amount) unm_t30721<t30721> (TU) ZDB-PUB-060606-1
